Organism: Caenorhabditis elegans
Source: WormEnrichr library Anatomic Associations WormBase 2018
Set type: genes associated with an anatomical structure

Genes (43):
ace-2, ace-3, ace-4, acr-15, ari-1.1, cam-1, cho-1, dbl-1, dkf-1, dop-1, dop-5, egl-6, fax-1, frpr-18, frpr-4, glr-2, gpa-14, hlh-2, inx-10, inx-13, inx-17, inx-18, inx-3, inx-7, lgc-35,
lgc-58, lin-11, nhr-67, nlp-12, ntc-1, riok-1, seb-3, ser-2, sng-1, trp-4, twk-16, unc-17, unc-3, unc-36, unc-47, unc-62, unc-7, zig-5

Gene list: DVA(WBbt:0004823)
